Organism: Caenorhabditis elegans
Source: WormEnrichr library Coexpression Predicted GO Molecular Function 2018
Set type: genes predicted for the term from their co-expression with genes already linked to it

Genes (195):
sec-61.A F47G4.4 unc-45 inx-12 nas-37 C14H10.3 set-27 srf-3 moe-3 pha-4 pdi-3 nhx-9 lin-17 F43B10.1 atf-2 cst-2 T12E12.6 ugt-57 cysl-1 chd-3 alh-3 dpy-19 zmp-2 R09E10.5 ceh-22
ceh-20 grdn-1 ldb-1 uso-1 crt-1 T06A4.1 fut-8 hst-3.2 F26A10.2 cam-1 syd-2 hex-2 cpd-1 egl-46 blmp-1 dapk-1 grd-2 grh-1 Y39G8B.1 sca-1 AC3.5 ebax-1 abl-1 dlg-1 F11E6.8
gck-4 eef-1A.1 jmjd-3.1 dkf-1 exc-7 T06A4.3 Y18H1A.9 sym-2 tsp-14 F35H10.10 nstp-3 tmc-2 strm-1 dhs-29 bus-8 F47B7.2 chil-10 cest-16 asd-2 pcp-3 rgl-1 Y105E8B.9 bed-3 phy-2 rrc-1
slc-36.2 syg-2 T09F5.1 W09D10.5 ugt-65 haf-4 dep-1 inx-15 mlt-11 inx-16 dhcr-24 unc-82 lgl-1 alg-1 lin-42 sup-26 C05C8.7 unc-78 hbl-1 nsy-4 jmjc-1 T10H10.2 ptp-3 pat-4 osg-1
mct-6 F14B4.1 madd-2 cdf-2 cyn-5 K02G10.5 eef-1A.2 eps-8 gly-8 pat-6 best-14 soc-2 ver-3 erd-2.1 Y71G12B.17 F13D11.4 dpy-11 ptc-3 haf-9 rga-9 B0198.3 pha-2 uggt-1 inx-13 acox-1.2
peb-1 mboa-1 amt-4 unc-5 Y73E7A.8 sor-1 C14B9.2 myrf-2 dpy-18 cyn-6 bli-3 tba-8 cpt-4 pat-9 let-413 ZC190.4 set-30 T05A7.11 bus-17 ebp-1 dnj-7 C30A5.10 cest-17 twk-11 nab-1
bre-1 lipl-6 pfut-1 myrf-1 tba-4 mig-10 T04B8.5 dpyd-1 vab-10 hsp-3 dnbp-1 zipt-7.2 gly-11 lgc-27 ptrn-1 rga-2 calu-1 pan-1 inx-5 lrp-1 cht-4 let-268 agxt-1 ugt-48 F49E10.2
cwn-1 R03E9.2 sdha-1 chw-1 acdh-10 mig-15 ttyh-1 snf-1 aat-3 ces-1 bus-4 pdi-2 gap-2 hsd-3 atgp-1 Y38C1AB.1 acn-1 T16G12.1 F17E5.2 T04G9.4

Gene list: peptidyl-proline dioxygenase activity (GO:0031543)
